KLF11 (KLF transcription factor 11) (part 4 of 4)
Homo sapiens, TFLink, small- and large-scale evidence

Targets, continued:
APOH, HSPD1, OS9, DGKE, ZIK1, PPP1R15A, SAXO6, AP4B1, ZNF786, CD79B, C11orf68, SYS1-DBNDD2, KANSL3, ITPR3, SPATA6L, CHCHD2, MFN2, CXXC5, MRNIP, KIFAP3, BRPF3, SLC38A3, TNNC2, DIMT1, FLOT2,
TRAPPC6B, RIT1, USP37, UBC, ZDHHC12, ZNF667, RASGEF1B, ZNF579, CPSF4L, AAAS, SLC38A10, RUNX1, ZMYM1, SUMO1, FBXL18, RAB8A, MEX3A, HMGN5, CERK, GLUL, CLPP, MAP2, COIL, FBL, MBNL3,
SWSAP1, INTS7, CPPED1, BBOF1, ZNF8, PAIP2, XPOT, ABTB2, SEC22B, RAB3B, IQCH, POFUT4, CDH15, ZDHHC9, GABPB1, DENND2C, ZFPM1, ABL2, TSLIG1, CSKMT, TERF1, SHBG, NUMA1, MIB1, AVIL,
SERPINB8, SEC23B, ZFP28, C3orf80, SHCBP1, MORN2, PDIK1L, KANTR, PM20D1, AGBL3, EPHA4, CAST, MFGE8, LYPD6, ITGA1, RGS2, RRP8, MSX1, NMRK1, PHF20, LOC102724594, PSCA, CDK5RAP2, TMEM147, GCA,
PDLIM4, RNF32, SPAG8, RING1, ARFGAP2, ARRDC1, CABYR, TRADD, TMEM121B, VPS26A, GABBR1, GRB2, PSMC2, TRUB2, CTTN, SNX33, C3orf38, SUV39H2, TMCO1, NDUFAF2, SETD3, UBE2T, CCDC42, TRDMT1, GUSB,
PRKAA1, SNTG1, HINFP, PLA2G3, ZNF800, RBM3, ZNF639, SLC38A4, RAC1, ZNF213, WBP2NL, ZNF845, SYNE4, WDR64, PLAT, FOXS1, ROMO1, TMEM216, LAMTOR4, SFXN5, FBXL8, HIVEP1, POGZ, CHAF1A, ECM1,
ARMC5, SMC3, FAM193B, TMEM231, MTIF3, ANKRD44, ALG11, ZNF138, KAT2A, INCA1, UBIAD1, MMP19, IL12A, TMEM170A, ELAC2, CFAP410, INTS10, VARS2, ASTE1, PINK1, RETSAT, STOX1, PCCB, PTTG1, COG1,
SRGAP2, THAP4, B3GALNT2, ACSL4, SLC48A1, RARA, VPS29, MRPL58, SERINC3, IKBIP, MYO18A, SLC41A2, ADAT2, CYP1A1, TIMM21, MIMS2, AP2B1, BCL7B, EPHA2, SYNJ2, WDR91, EPHB1, POU5F1, FSIP1, GLT8D1,
TTL, CHKA, POLR3D, C1GALT1, CLBA1, NELFE, MEX3B, PSMD5, CNOT7, SRSF6, BAG6, SURF1, NID2, MISP3, SCUBE3, TNFAIP8, TSPO, ARB2A, NME2, ZNF550, TMEM191C, ROR1, RHPN1, PDE1B, TMEM186,
CLTA, TARDBP, TBC1D7, TMEM245, AKR1E2, CRNKL1, PTDSS2, FBXL14, ZBTB25, HIBCH, POMGNT1, SH2B2, CFAP53, SLC35E2A, ZNF57, URM1, CENPW, H2AJ, ZNF335, STK3, SNX15, ACSL6, DAPK3, PMF1, SETDB2,
CKAP5, GLI4, CBR1, SENP3, ZZZ3, DUT, TASOR, PIF1, STK32A, DPYSL2, RPS27L, AOX1, SMDT1, CUTC, FGFRL1, NLRP1, NRGN, ZMYM5, LSR, KDM5A, STEAP4, ABHD3, CLDN6, DUS3L, NIPSNAP2,
DUSP23, MLEC, SVBP, MBLAC2, PDSS1, EIF5A, ZNF593, C12orf43, SNTA1, H2BC17, KIAA0930, VWA8, PATZ1, CLTB, NANOS1, SDHAF1, USPL1, SOD2, ERMP1, ZNF816, ZFYVE28, IL11, WDFY1, CHML, GPR63,
PIN1, INVS, PARD6G, AADAT, MRPL37, ZNF420, ZNF10, HAAO, ULK1, GGCT, FANCE, NAGA, ZNF283, CLCNKA, MCM4, APOA2, SEMA4C, PSMA1, RNF149, PDP1, ST3GAL2, PHLDB1, TAB2, MPP1, VPS26B,
SDE2, RPP38, DCAF13, ZFP1, ERCC6L, DZIP1, CZIB, SIGLECL1, PRDX6, INPP5E, RUMY2, CDK8, CAPZA1, DNAJC14, TMEM205, DBR1, FAM86B1, YWHAQ, RBM15B, CHURC1, THBS2, AVL9, ATF6, HP1BP3, DHCR7,
RFX3, MRPL28, TOPORS, ATP2A1, CYP4V2, RAD54L, URGCP, RPSA, TIPE1, HSPBAP1, UGP2, MLLT1, NDRG4, CYSTM1, AKAP12, MARK2, MRPS35, MAP3K20, FAM216A, TNFRSF1B, RWDD4, ZNF654, TWIST2, UGT2B10, STAT6,
SLC39A13, ASIC3, NRG2, SMPD3, POLR2G, HDGFL3, PPP2R5A, RBIS, MIDN, DNER, KEAP1, BCS1L, RNASE4, CIDEA, SPC24, RICTOR, RPLP0, PTGER4, SOS1, RASGRF2, TTC31, ADH1B, HEBP2, ANKRD46, PCIF1,
ANO8, C1QL1, STARD8, PRSS27, PFN2, ASPHD1, RHBDF1, CIT, FBXO24, DEPTOR, FEM1B, GNPTAB, HPRT1, RNF144B, SH3KBP1, NADK2, ZNF219, CDADC1, POGK, BCL2L11, ZNF773, HYAL2, EPS15, DST, ALG1,
MIER1, ING1, PTTG1IP, ZCWPW2, BYSL, GOLGA7B, ZDHHC24, C1orf35, G6PC3, HSPA4L, ZNF594, CASP7, B3GALT6, APBB2, TSPAN3, UACA, GDI2, MYH9, SF3B6, MON1A, RPRD1B, CDCA3, NBPF11, MCCC2, TAB1,
SLC38A6, KCNC1, LIG4, WDR46, POP7, EOLA1, SLC16A3, DIAPH3, ARHGEF10, FAM117A, NOAZFP, MTX3, UBE2L5, RHOV, ZNF280D, TMEM234, EPC1, RORB, PCMTD2, HAUS5, FNTB, ARPC5, ADGRF3, NDUFS1, ELK1,
PEX26, HYLS1, TRIM13, ZC3H13, SURF4, CAPN15, NHLRC3, NSMCE1, CCDC32, PRSS50, ANKRD9, GBF1, TRIM32, MAP1A, WSB1, MED1, PHB2, PTGES, TIMM17A, SCD, TSPAN19, CCSER2, TCEA1, DNAJC21, DIP2A,
RELL2, PITPNM1, ORC4, PLEKHF1, CPTP, INPP5F, SNAP23, GCSH, TMEM37, OXNAD1, ZBTB8B, PAFAH2, ABHD17B, MAD2L1BP, S100A11, PPP2R2D, PASK, OSBP2, NOP56, EHMT1, CLP1, PI4K2A, RC3H1, RPS7, TPP1,
CSF1, GMFG, CYP4F8, GFOD1, SUFU, ZNF568, HS3ST2, RCHY1, SDS, ZNF177, CPLX2, PDE8A, PRMT7, WDR25, ZNF101, B4GALT5, NCEH1, KTN1, UAP1, SBK2, PSMA6, PODNL1, FAM221A, TMEM60, NBDY,
EIF3H, TRIAP1, KXD1, TMEM175, NR2F1, PSMC6, NUAK2, FOXD1, LOC102724560, BFAR, PURG, GSAP, HAND2, C8orf58, NOD1, FAS, STIM1, CEND1, POLM, ZDHHC20, USP1, ABCC6, HMGN2, FAM220A, ZSCAN30,
NDUFC1, PIP4P2, TIGD6, CDIPT, PTK2, YWHAB, DDX31, SLF2, ADGRA2, LIPH, BAHD1, AIDA, PNPLA2, BAIAP3, UBA3, MVB12B, GPKOW, HOXA5, IKBKE, GANC, PLD6, GPR137C, SFT2D1, HINT2, GIN1,
PLEKHJ1, SLC2A4RG, CSMD3, VMP1, CORO6, RPUSD1, NXPH4, GNE, CAMTA2, FAM86B2, CDC37, DBNL, ABT1, TANGO6, OAF, PPM1A, NTSR1, ACAP3, PCYOX1L, THOC1, SUPT6H, CHKB-CPT1B, ADNP2, PPP2R3C, RNF181,
GALNT14, ZMYND19, ARL4C, BCAT2, GPATCH11, SEC24C, BBS7, MYO1D, SLC20A2, TROAP, VPS35L, CAMP, RBBP6, TPM3, VKORC1L1, HMGXB3, DTWD1, EAF2, LMAN2, HACL1, EEF2KMT, FAM81A, DRG2, TAF1, RNF212,
ARID4B, BSCL2, SLC39A6, ANKS1A, C2orf92, ZNF30, ENTPD8, ATG4C, MAU2, CFAP300, SCAPER, ZBTB7B, UGDH, SDF2L1, TMEM232, EPB41L2, ANOS1, ZNF214, ACAD8, SEC22A, ISCA1, TGIF1, UBOX5, ATP1A1, PRIMPOL,
DCUN1D3, RNASEL, AK8, TMEM222, DBI, ZDHHC7, TNRC6A, PTMA, OPHN1, DOCK9, PQBP1, TSLIG3C, UBE2N, CTH, MPST, ARIH1, DNAJC25, C16orf89, DUSP14, TRIM35, H1-5, PAX9, SLU7, CSRNP3, FAM174B,
MIS18BP1, AHSA1, BATF2, TFE3, OXSM, TMEM165, GPR155, CD44, LMF2, CSRNP2, TMEM106C, SUZ12, CHD2, GDPD3, PGF, MYO9A, DESI2, METTL8, HSPB2-C11orf52, ZNF516, EIF4E2, ZNF609, TMEM200A, H2AZ1, CLCF1,
FAM199X, C19orf81, CDS2, GATM, PFKFB4, SUCO, AMOTL1, MRPL44, KMT5B, ALDH3B1, CD320, SPSB4, EFCAB14, SNTB2, PRXL2A, CCDC50, SGO1, C5orf15, DCP1B, FAM218A, KIF3A, COL4A5, XYLT1, ONECUT2, S100A4,
AFTPH, IER5L, PRUNE1, SRGAP1, PPM1F, RNF128, SCRT1, INSR, PCNP, ACOX1, PPP1R12A, TBC1D17, ZNHIT3, OSCAR, CATSPERG, ELF2, USP47, PCGF3, CAPSL, SEPTIN2, KIF23, FGFR4, LEO1, CEP295, SNRPG,
GTF2E1, TTC39A, WDR27, THBS3, SMIM15, GORASP1, ATF7, SLC22A5, HSD3B7, RXRA, SMG5, STMN3, ALKBH5, ADM, FCGRT, CCDC28A-AS1, C16orf46, CNBP, PABPC4, DVL2, SLAIN2, HAS2, NFKBIE, CIC, TP53RK,
API5, LGALS1, CFAP20, RGP1, MTA1, CAMLG, MTMR2, KPNA3, UNC119B, GINS2, ELOVL3, COBL, DHX30, NDUFB1, UBL7, IKZF2, MDM2, CAAP1, RC3H2, PFKFB3, BOC, FBXO22, IFRD2, TTLL4, THRA,
IMMP2L, GDE1, DFFB, ERLEC1, SPCS2, RUNDC3B, RNASET2, TXLNG, ARHGEF25, IQCC, TINF2, YIPF5, FGL1, BANP, ACSM3, NOP9, DDX55, NLRP14, CBR4, RCC1L, CLCN3, CES2, FBXO47, SLC52A2, HSPA14,
GPR162, TOR2A, ZNF646, PPM1M, GFOD2, MITF, NPM1, DNAAF10, URB2, IKZF3, ZBED4, UBE3B, TRIM4, CCDC30, PYGL, SASS6, BICD2, SYT14, NINJ1, TRRAP, UBE2H, ANO6, IFT70A, ZNF529, SND1,
BMF, NACC1, SPATA13, ATP9B, ATP6AP1L, IL4I1, SZRD1, REPIN1, AKT1, PYM1, TMEM184B, GLIPR1L2, DCTN4, DCBLD1, MBTPS1, BAZ1A, PLEKHH2, PTGES2, IRF2BP1, PPFIA1, MTSS1, MGMT, RAB11A, SLC4A11, SLC22A17,
COA4, PKN3, USP44, CEP57L1, FKBP4, PPP2R5E, CBX5, AR, MINPP1, TXNDC17, PTPN9, MMUT, DEK, ZNF699, TM9SF2, ERP29, ANAPC13, CSTF2, C1QL4, CREM, ATP5MJ, ABLIM1, DTX4, SSBP3, GIT2,
GPATCH3, RPS6KA3, PARP10, ARHGEF37, CHD1, TXNDC9, VIP, ALDH1B1, BRF1, PDIA6, HMGA2, CLNS1A, NGLY1, STK4, TLCD3A, ACACA, ZNF345, MTRF1L, CCNE2, TBC1D10A, C2orf69, DNAH7, WWC2, ZC3H4, RANBP1,
EBF3, ZNF266, CHSY3, LCLAT1, LOC100509620, TRAPPC5, DUSP28, UBE2D4, HBP1, ARHGAP5, IFT27, MN1, ALDH16A1, DAGLB, MEMO1, CDHR1, MRPS10, LLGL2, BEND6, BABAM2, PAM16, SMAD1, SAMD14, CASTOR1, TSPYL1,
PIGK, ESRRA, PAK1, CHST12, DSTYK, HOXC9, EYA3, PDE4D, SMIM30, R3HDM4, LNX2, RDH13, MED15, COL21A1, TMEM242, AKNAD1, ZNF19, LIMD1, DPM2, C12orf60, TRIM28, LPAR1, STXBP4, TMEM237, TMEM52,
ZXDC, ZNF136, LRRC45, ZNF140, HECA, LYPD3, CDNF, NDUFA6, MTIF2, ECT2, RNF168, ALG13, ANP32A, TXNRD1, C11orf98, C1orf50, NPC1, ATRIP, CTSH, TAP1, TCTA, VPS4A, MFF, STX2, HEXB,
SYT17, GPR3, ZNF264, KGD4, DDX52, NCAPG2, CISD2, TOGARAM1, STAT3, MME, THAP2, RPS16, LARS1, NUDT1, AXIN2, FCGR2A, PNP, RNF167, IGSF9, SH3BGR, KATNA1, ALKBH7, SLC25A45, MANF, LZTR1,
BUB1B, LYSMD1, AMZ2, ZDHHC1, ATG4A, TECPR2, CCDC57, ADGB, RPS28, FERRY3, SH3GL1, C1orf54, POLD3, COX11, YKT6, TKFC, ABCF2, VPS13B, ZNF511, CFAP57, ETV4, RPL21, MAN2B2, DGKQ, POU4F1,
DRC9, COL1A1, PSMB6, PPP1R35, TBC1D25, LITAF, BOD1, CORO1B, SLC5A2, CMTM6, REPS1, ZFAND2A, NRAS, ZNF799, SEMA5A, ZSCAN22, CDR2L, MBTD1, KIF1B, PPM1D, SLC17A6, FZD7, AARS2, NRBF2, RSBN1L,
RPS25, RMDN1, POLR1E, ARFIP2, KDR, EME1, SART3, SIGIRR, UQCC5, FAF1, LHFPL5, VIPAS39, CYGB, SDK2, MIGA1, DLX2, M6PR, CXCL1, SKIL, NCBP3, RBX1, HMGB1, KIF18A, PPP1R18, MAN2A1,
NR2F6, RIN1, TSPAN14, PGRMC1, HMSD, PCNX3, TGFBRAP1, PRKRA, KAT7, SCN8A, PPAN, SERHL2, RNF113A, PMEPA1, PGBD5, METTL1, ANKRD50, P4HTM, G0S2, TEX14, STAG3, HLX, CREB5, SLC33A1, SPG21,
SLC66A2, UNC119, SCARB1, ANAPC16, SWT1, MCTP2, NFE2L3, CDH18, IPO5, POP5, ZNF117, EGFLAM, CEP20, STK10, MARK3, ROBO3, EVI5L, BARD1, NCAPD3, NDUFAF8, DHRS1, ZNF25, PRR14, UBP1, WDR13,
SSR3, LYL1, KCNH2, ANO4, RAD23B, PWP2, ARGLU1, FBXL7, APLF, MAP3K11, FAHD2B, PRRG3, TRMT1L, SKIC2, TMPRSS5, CPT2, FOXO4, TMEM107, CASP6, CBLN3, DHDDS, TP53INP1, CCDC85B, TTBK1, ZNF18,
ATP6V1F, SNX9, DTX3L, PXT1, C21orf91, SH3BP5, DUS1L, OGDH, MED20, ZNF517, NOPCHAP1, ITGB4, CAPN7, TP53I3, RAB11FIP3, DDB2, SLC25A44, KCTD11, WDR59, MTUS1, THAP9, DGLUCY, ASXL2, EBP, PGGT1B,
SLC35E3, NOA1, GCH1, GOSR1, PPM1B, METTL4, VTA1, POLR2M, EEFSEC, ENTPD1, NAV2, NQO1, OTUB1, EEIG2, STX12, PIK3R4, DYNLRB1, UBXN2B, MAGI1, HTR3A, SPINDOC, EFNA3, MAGEH1, DNAJB6, PHLDA2,
RPL15, E4F1, RNF121, ZNF260, CHN1, RFX2, FTSJ3, DSEL, CDC42EP5, VSIG10, GNL3L, RASSF2, RPL41, ZNF808, WRAP73, PHF3, CRTAP, CEP104, ALMS1, CD34, ABHD15, STRN3, TRIM39, TSHZ1, C1QTNF6,
SHB, JAML, TDP1, NFKBIA, TMEM120B, FOXC2, LRFN4, TMUB2, DSTN, AGL, AP2A1, SLC25A1, CFAP418, GALNT2, MAP3K13, PPFIBP2, TRMT61B, ZSWIM2, RAB37, AFG2B, VCL, SECTM1, LRMDA, TMEM160, B4GALT1,
PMEL, WDR45, CCZ1B, TMEM170B, PIK3CD, DMKN, GIT1, PSMB1, SPACA9, SLC27A5, BAG3, GRM4, ARFRP1, SPMIP6, ATF1, TMEM144, RADIL, PPP1R3E, CDK17, CCNL2, MYBPC1, ASGR1, IDH3G, RNF111, PLA2G4A,
EFHD1, SLC16A10, KPNA4, ZNF765, RESF1, EIF3L, DOLPP1, RPH3AL, HSPA9, MTFP1, RNF214, MBNL2, REXO2, NIBAN1, RPP25L, PLAA, CIB4, TEC, UBE2Q1, MAP1B, MROH6, KHDRBS1, UBAC2, GGN, NUDT11,
SLC39A7, FRAT1, RTRAF, AIFM2, PGBD3, BPIFB4, RBM18, RPL12, SERGEF, GK5, CAMKK1, CHAC1, TOR3A, MEA1, FLNA, TMEM94, PICALM, RRM2, FAM228B, RCOR2, SP4, CARD19, SMC6, SYCE2, CTBS,
SLC39A1, SLC45A4, PTPN2, KCNS2, RSPRY1, GNAI2, IER3, HBS1L, NUDCD2, SLC35H1, ZNF775, ZNF493, ZNF396, FAAP20, AGO2, CDCA8, ANXA1, TTLL7, PLCD1, UBE2F, TBC1D20, RACGAP1, TMEM258, MARCKSL1, TRIM25,
COXFA4, ZNF544, PLOD2, JAG1, ELF1, MYMX, PSMG4, PMVK, KCND2, EIF2B4, UBA5, ZNRF3, PLCG1, ZC3H3, CACNA2D4, FRAT2, PDK4, DNAJC1, TXNL4A, NCSTN, KLF6, MORC3, NCKAP1, RTN2, GALNTL5,
GNPAT, REEP6, RAET1G, CLPB, FANCA, SLC4A2, ZBTB44, EEF1AKMT3, CLMB, AP4S1, ARPC2, RMDN3, CNDP2, UBE3A, PCNT, MYO1F, PLCB3, ZNF623, NSUN3, CCDC22, MTHFD2L, HAS3, APOL3, CEP112, ACTN4,
THRAP3, TMEM184C, ANKRD37, RUNX1T1, PSMD4, NDUFA11, GATA2, OTULINL, FAM76B, SP3, ID4, PADI2, NEK8, FBXW4, CFAP144, MVP, SUSD6, ZNF311, BSN, NPHP1, SLC2A12, ERCC1, POC1B-GALNT4, DBF4, RGS14,
RAB22A, EML4, CLSTN3, RIMOC1, CFAP206, PRPSAP2, H2AC6, NR2C1, KCTD12, RPL36A, PCNA, LOXL3, GPR180, SRF, ADAM10, KCNJ11, DMXL1, ZDHHC18, COA3, COL9A3, RPS6KB2, RPS17, DCAF7, HYI, RBM45,
H2AC21, GK, MAN1A2, H2BC12, PALM, SOCS1, POMT1, ARL13B, HEATR1, PPP6R1, LGR4, PTPN13, FAT1, PTAR1, BRINP2, NUDT16, NEDD8, ZNF33A, VAX2, DALRD3, ETHE1, GPR160, HSPA5, GXYLT2, LY6E,
CERS2, HYAL1, POLR3K, SELENOT, IFT74, DOCK4, LRP8, ZNF543, NAPEPLD, PSMD1, EPHB4, SYN1, GLRX2, PARP9, SETD9, MARCHF5, ATF6B, TRAF5, UPP1, DMAC2L, USP42, TRAP1, FOXO3, FARP2, SALL1,
PARD3, CCT7, CEP120, RNF217, NKAPD1, CEP164, CCP110, CADM1, NUSAP1, AP1B1, CLCNKB, COX7C, LRRC8A, TMEM79, CHP1, ACTR6, PPP1R12B, ALOX5, FAM185A, BRSK1, ZNF43, CMTR1, TSLP, DYNC2H1, UBE2V2,
DMRTA1, ZNF839, ZBTB7A, TNRC18, C3orf86P, TUBA4A, CCND3, F8, RRM1, ATXN2L, NFATC2IP, THOC6, ODC1, ZNF418, PRELID1, EHD2, PTPDC1, YTHDC1, TMEM150C, C9, MRPL41, NT5E, SLC25A10, F2RL1, GLI1,
FAM47E, ZNF75A, USP20, ZNF888, MRPL4, SNRNP48, MAP1LC3A, DNAAF6, LNPK, MAPK14, MZF1, CENPN, SRSF3, NCBP1, CCDC83, CCDC191, CYCS, SIKE1, DCAF15, DLL1, C2CD3, WASHC4, RBM7, ADARB1, SEC61B,
YJU2, CDC42SE2, NR1H3, TMEM50B, ZNF326, PPP2R5B, CAPZB, TTC38, LSM7, MGAT5, PROC, RHOA, PPM1L, SSTR5, PRMT5, MAGED2, EGR1, SMIM26, EEF2, LURAP1, SESN3, EXOC3L1, EFTUD2, ZSCAN20, TMEM106A,
ECHDC3, MAP3K7, STK40, DNAI7, ZNF770, NSMAF, NAE1, MTSS2, COA5, ASCC3, ADAMTSL5, GSTCD, KCTD5, ZC3HC1, PEBP1, SERPINE1, LONRF1, RPL19, WASHC2C, PHF2, CDS1, TNC, NDUFAF6, QKI, SPAG4,
AP1S2, EXOSC3, LRRK2, PIK3CB, BAG1, C9orf85, SMC1A, ZNF607, ITGA6, CXCR4, CEBPA, IL1B, REV1, PTPA, GATA3, MFSD8, ACTMAP, PCDHGC4, KCNT2, AP3B2, CLPX, AGAP1, POLR1D, HDHD3, RPL27,
ICA1L, SETD6, SNAI3, CRYAB, CACNA1A, SYT5, AURKB, SORBS1, NDUFB5, STIP1, ARL5B, TJP2, IARS1, SLC1A3, RNF7, SARM1, TBCK, ECE1, INHBA, DDX42, LDHA, HPS3, TRIM52, MAFK, SMAD3,
RALGPS2, PPP2CB, MPHOSPH10, ZNG1E, GLB1, TRIM61, KIAA0513, EXOC5, CDKN2AIP, ARHGEF1, FAM89A, SPOCK2, ZNF276, SYCE3, PRR4, PHKA2, NT5M, EDA2R, DISP2, ACOX2, PPP1R8, ZNF106, ATG2A, UBR5, CDC40,
DUSP1, MDN1, POLD1, RP2, GPN3, CEMIP, RASIP1, PPARGC1B, RPS29, CRYBG1, SESN1, ACKR3, RNFT1, DPH1, EXOG, FAM227B, PELI2, IFFO1, HAUS1, TACC3, ACYP2, EIF4G2, ZNF821, METTL16, ERCC5,
CSPP1, STT3B, RPS19BP1, LHFPL2, ZNF814, RPL6, PICK1, TIMP1, RBM4B, PPP1R15B, CUEDC1, MAPK1IP1L, RIOK3, SAMD4B, TIMM29, ZNF470, NUDT15, RAC2, SARS1, MAP4K3, CYB5D1, SAT1, ZNF547, FKBP7, VPS11,
ERBIN, TSHZ3, POLR2I, FKSG59, DOK4, HEY1, EVC, ZNF234, MYCL, CEP63, MYL12A, EP300, PPP4R3B, BTBD10, CFAP54, BLTP1, EFCAB6, TFCP2, SLC16A1, FREM2, SLC35E1, ARC, FHIP1B, GTF3C4, GART,
DDX19A, VWA1, FAM222A, GMPR2, RNF152, COL8A1, TRMT5, CENPT, PGD, TTC23, UCP2, HPDL, NUPR1, C5orf34, RPL34, CNIH2, SAP30, MICAL3, ANO10, TRANK1, ARRDC3, NCDN, TIAM1, AAMDC, ADCY9,
SPPL3, MYG1, CPNE5, FAM120B, MNS1, ELP2, KATNB1, RABL2A, EIF3G, EPB41L1, ZNF414, TRAPPC1, ABHD8, SLC35D1, FUBP1, NIF3L1, ARNT, C2, EIF3E, SENP7, DAGLA, RIPOR1, HGS, VAPB, PTDSS1,
PNPLA7, SLC25A51, PLD1, CRAT, LOC730098, RPUSD4, FRG1, BMI1, MATR3, POFUT2, STOM, PBXIP1, ZMYND15, CILP, PPEF1, CENPL, MAPK10, DYNC1I1, EML5, LMBRD1, FAM181B, GEMIN2, KLHL36, SLC19A1, GTF3C1,
RNF130, SCN7A, FAAP100, EFL1, RAB5IF, NDUFS3, TMEM185A, DHX38, TRPC1, CHCHD5, FAM117B, ADAMTS6, LIPT1, NAGLU, RTL8A, ATP11B, SLC36A4, SLC36A1, PCNX4, PRSS45P, KPNB1, DDX54, COXFA4L2, DNAJB13, ATP7A,
RTKN, DMPK, PLXND1, PRPF31, ZNF7, ZNF324, SLC7A11, DAG1, POLR3GL, RNF146, MND1, ZSCAN5A, ABHD12, ATXN7L3B, MAP3K9, MPDU1, SGK3, LRRC75B, PCGF2, WASHC5, GNB5, LMBR1, ME2, PLEKHM3, NASP,
MSL1, RETREG2, UPK3A, HACD3, TMEM102, DDIAS, ZSCAN10, NUBPL, CATSPERD, ZNF778, SMUG1, DCLRE1B, SLC5A3, UFM1, BLCAP, MED18, TPD52L1, COL6A3, THEM4, ARPC4, CAB39L, WDCP, SACS, POC1B, SH3TC1,
KLHDC10, USP13, DROSHA, ACOT9, TMEM256-PLSCR3, TYW1B, RNF170, INTS13, MPHOSPH9, IFT22, RPS13, HHATL, GNAZ, EIF4EBP1, B9D1, PTH1R, BCAP31, KBTBD8, FOXP2, RBCK1, RNF169, NPLOC4, KPNA6, FAR2, MLYCD,
MRPS33, NAPRT, DLGAP5, BRAF, NDRG2, NAPG, CYB5R5, TRIP10, ODAD1, KCTD1, OSBP, TXNDC16, ZFYVE16, CENPF, PPP3CA, HMGN3, RPL13, ZDHHC23, CEP57, RABGAP1, FPGS, EIF4G1, MEX3D, KRABD5, GNG7,
FAM111B, RAB6A, CEP131, SLC25A3, TPM1, ALKBH8, CENPX, DENND10, NFYB, ARAF, COG8, ACSL3, CBFB, EXTL2, TAS2R14, AGBL2, POLR3B, PFKP, LTN1, DDR2, NIPSNAP3B, B2M, WIPI2, POU3F2, ING3,
BBX, PCBP4, THG1L, FICD, HASPIN, SLCO4A1, RLIG1, SEC14L2, TCEANC2, RNASEH2C, AGGF1, SHFL, TOP2B, RPS15, EPRS1, GTF2E2, MMP16, SMYD5, GLS2, RPL39L, ANKRD16, SDHD, TOP2A, RAB3D, PDXDC1,
IDH3A, MXD4, DDX43, EIF3K, HILPDA, CCDC134, TTF2, SYNCRIP, OSTM1, BRD3, FAM50A, FAM219A, KYAT3, SLC46A1, ZNF48, DCTPP1, PSRC1, MIS12, SUPT3H, ACOT1, DEPDC1B, VCPKMT, PNPLA6, JKAMP, CCDC174,
BBS5, SIRT7, TUBGCP4, LRRC20, B4GALT2, GJC1, SUGCT, PPP1R11, MRM2, PLD3, RPF2, EFCAB12, GABARAPL2, SLC7A6OS, SMC2, SORL1, GPC4, KRT5, ATG5, TENT5A, EDNRB, MTRR, TCF7, MPP3, SOX7,
CREBRF, NAA35, VAT1, YAE1, FCSK, BTAF1, OPRM1, ARL17A, MGA, SLCO4C1, TNIP1, FAIM2, ZNF695, HYPK, AASDHPPT, SLC25A32, C8orf48, PBK, ZNF567, AKT3, UCHL3, MORN4, SREBF1, LENG8, GGA1,
CDON, PUS1, UNC45A, UBR7, ZNF790, RNASE11, ZNF670-ZNF695, PLEKHB1, XPNPEP3, EIPR1, U2AF1, FBXO43, FNDC3A, BAP1, TBC1D1, CNNM2, SOX2, DDX21, C6orf47, RPL36A-HNRNPH2, IVNS1ABP, CPAP, PTPRU, SCOC, SPATA4,
SLC7A2, SERPINI1, QRICH1, TMEM126A, THAP10, ULBP1, CTTNBP2NL, LYPD5, LRRC23, JHY, SPATA2, PDAP1, DHRS12, USP33, HNRNPK, SLC25A5, XRCC6, PNO1, COTL1, APOL6, MAP3K2, TEX53, OSBPL10, ZNF781, RAD51,
TIMM8A, INO80B-WBP1, CDC37L1, KRT8, ZWILCH, GMDS, MPHOSPH6, PPP1R13B, RAB3GAP1, TMEM63A, NEK7, NMB, CTNNA1, WDR36, BAD, BEX4, KIF5C, ZNF304, LTV1, ATP6V1D, ATP12A, MRPL45, DNAJC24, FEZ2, CKAP2L,
ZNF846, MRPL16, ZBTB18, LFNG, DKK3, C4orf33, PSMD12, QTMAN, AFAP1, HCCS, TUBGCP5, RPS4X, UCP1, GID8, AGPAT1, IHO1, RPL31, CXCL2, CHD1L, KLC4, RAB5A, HSD17B7, ZNF280C, MYO5A, DHTKD1,
KCTD16, CAB39, POU2F2, IRS2, MRPL27, ECD, RCBTB2, SPIN2B, PIP5K1B, ETV1, AOC2, FOXJ1, TNS1, FCHO1, PDZD7, PFDN5, ELFN2, MXRA8, FAM222B, RCC2, GVQW3, SLC25A29, R3HDM2, SELENOW, ATAT1,
RAB7B, OSER1, CASD1, TRAPPC2L, HSPBP1, C17orf100, GOLGA8A, CBR3, HSPA1L, ICMT, RSPH1, SYNGR4, SNRNP25, IFNGR1, CASC3, ZNF597, TUBA1A, MIR1915HG, DDX3Y, ANKS1B, SYMPK, ZRSR2, HYCC1, AJM1, PCBP2,
C11orf91, DPAGT1, MEF2A, TMEM167B, TBCCD1, LYSMD4, ZNF446, RPL38, CEP43, AACS, C11orf71, NOL7, MTF1, ZNF76, CDC50A, EMSY, CDV3, BBS4, BCAS2, RGS3, TIMM8B, OTUD7B, SERPINB2, GSTZ1, TMEM33,
XXYLT1, TSPAN32, UNC50, SOX6, NCAPD2, ATP1B3, CENPC, HEXA, RESP18, HNRNPL, NTPCR, TLDC2, APBA1, IGFBP3, RSL1D1, CRACR2A, SRM, SDSL, CC2D2A, HOXA9, ELL3, TGFBR3, RAD18, GLRX, MZT2B,
NOTCH3, GCLC, LDLR, AZIN2, FBXO25, ASL, GOLGA2, FBXO21, GMEB1, CFAP65, SNX32, NBR1, RPL24, AZGP1, HSD17B14, TRAPPC4, TRMT1, ZNF100, ACADVL, FRA10AC1, RPS3A, COQ6, HSPE1-MOB4, KRIT1, ASRGL1,
STKLD1, ZNF468, LZTS1, FAAH, RIGI, ZC2HC1A, MTRFR, PPP6R3, FAM13A, SGK1, STARD3, IGFBP4, TRIM33, LRP6, SKP2, PANO1, TBXAS1, TNRC6C, TAF2, NOB1, ORC2, ISG15, TEPSIN, PLPPR4, SRP54,
NRXN3, MTRES1, ZNF319, RNFT2, TIMM22, SGMS2, CIP2A, NFRKB, CCT8, SPTSSA, MRPS31, CYP2U1, KHSRP, ABCD2, LIN9, TWNK, PAPOLA, VPS52, PITRM1, CCDC14, TAF9, COMTD1, TMEM168, JAK1, SDC1,
CYP4F11, ZNF225, AGPAT5, RAD50, PPM1H, H1-10, LMX1A, WDR74, DNAJC27, UEVLD, ZNF398, TMEM230, TIMM9, NEXN, OASL, ARMH1, CFAP298-TCP10L, HPS5, NRDE2, UNC13D, EFR3A, HERC3, ESPL1, CNTROB, FAM171A2,
CDK9, RUBCN, LCA5, CITED2, VASN, CDC45, NEU1, SERTAD3, PLCD4, CPSF2, PPARG, RNASEH1, CEP89, SMG7, ZNF784, GTF2F1, SLC27A1, DTD1, C1GALT1C1L, NFAT5, DCXR, NTN1, GRIN3B, SSBP1, GAS7,
CC2D2B, ARHGAP33, SLC25A43, ZNF687, TTC8, AP3B1, EIF1AX, KRT36, OTUD5, MARVELD3, RBM4, SHMT1, DNAJB2, EXOC3L4, GTPBP2, MAP4K5, GATAD2B, TRIM9, COPZ1, MOAP1, OTUD3, DNAH3, ULBP3, DCTD, CACNB2,
TLE2, SLC10A3, ZNF564, ZSCAN2, C19orf12, S100B, GOLPH3L, MSRB1, PCBD2, CHIC1, MTHFR, EMP2, GALK1, SCP2, TSPAN10, XPA, DENND4A, CACFD1, TMEM177, PLAAT5, GPX4, PDK2, RSPH3, CASKIN2, RIC8A,
PURB, MIIP, TEP1, SEPTIN9, ACVR1B, ZNF23, PCID2, CTDSP2, TFAP4, HMMR, GPAT4, GALNT4, RLN1, MYH14, VRK1, ATXN7, CDKN2B, GRN, ACTR1A, GPS2, NUDT8, PLEKHA7, NDUFB3, MBP, PLEKHG4,
TMEM267, SMARCA5, LRRC37B, ANKRD24, PTPMT1, ITPKC, SMC4, SERBP1, ATOSA, BRD10, CSNK1G2, LCORL, SHPK, DYNLT1, TADA1, ADAR, ALCAM, UBA2, TMEM65, ABHD14A-ACY1, RBM8A, ZNF282, RUMY1, CARS2, CSE1L,
PRRC2A, SPAG1, TRAJ53, FCHSD2, LLPH, SIVA1, TUFT1, FAM169A, TRIM24, MEGF8, MTM1, DMTF1, MRPS14, NUCLEOLIN, TMEM98, MS4A14, ATP5MK, IL15, TRIM36, SLC25A33, COX10, FZD1, FMC1, ARHGAP1, SGCD,
ACTR1B, CORO2B, GIPC2, CDK10, PARL, ACAA1, SNRNP40, ADCY1, NGDN, MRPL9, TFEB, SPATA1, DAB1, ZNF761, UBE2QL1, SLC9A6, RAB1A, MAPRE1, ITPKA, ADPRHL1, WBP1, MKLN1, ZSCAN9, STK32C, PSME3IP1,
ARF4, HIPK2, SH2D5, FAM133A, TAF4B, MBD1, RHBDL2, SRPK2, SLC2A4, AP4M1, PRLHR, ZNF69, BCAS4, ICAM1, CTIF, ACTL6A, TRIOBP, AFP, GDPGP1, SH3BP1, IQSEC1, BSG, TNK2, INAFM1, PSMG3,
CYTH2, PDGFC, APH1A, PSMD8, KCTD13, ZFP62, GPRASP2, DDX27, NUDT7, RPS20, AGTPBP1, C19orf38, SLC50A1, PSPC1, PHPT1, COL12A1, SANBR, NAA40, NOP14, DYNC1I2, KBTBD4, DGCR2, RASL11A, SEMA3B, FABP1,
ASPH, NHP2, IGLV1-47, MT1X, YPEL1, TET1, ZNF629, RNF8, MAFA, TMEM100, SLC9D1, SPATA33, RETREG3, ITGB1, FHIT, FBXL19, DNAAF5, CCNE1, RCOR1, DAPK1, LUC7L3, STAT2, ZMYND10, PILRA, CIAO2B,
EP400, HCFC2, SQLE, EIF4EBP2
